cellular process
Homo sapiens, miEAA, miRPathDB GO Biological process mature

microRNAs (129):
- hsa-miR-182-5p
- hsa-miR-26a-5p
- hsa-miR-126-3p
- hsa-miR-4791
- hsa-miR-30a-5p
- hsa-miR-10a-5p
- hsa-miR-181c-5p
- hsa-miR-128-3p
- hsa-miR-200b-3p
- hsa-miR-138-5p
- hsa-miR-331-3p
- hsa-miR-95-5p
- hsa-miR-146a-5p
- hsa-miR-22-3p
- hsa-miR-625-3p
- hsa-miR-17-3p
- hsa-miR-30c-5p
- hsa-let-7a-5p
- hsa-miR-101-3p
- hsa-miR-19a-3p
- hsa-miR-1229-3p
- hsa-miR-34c-5p
- hsa-miR-132-3p
- hsa-miR-181b-5p
- hsa-miR-195-5p
- hsa-miR-324-5p
- hsa-miR-1179
- hsa-miR-199b-5p
- hsa-miR-491-5p
- hsa-miR-130b-3p
- hsa-miR-96-5p
- hsa-miR-484
- hsa-miR-222-3p
- hsa-miR-32-5p
- hsa-miR-27b-3p
- hsa-miR-29a-3p
- hsa-miR-342-3p
- hsa-miR-125b-5p
- hsa-miR-30d-5p
- hsa-miR-148a-3p
- hsa-miR-4678
- hsa-miR-155-5p
- hsa-miR-92b-3p
- hsa-miR-130a-3p
- hsa-miR-25-3p
- hsa-miR-31-5p
- hsa-miR-296-3p
- hsa-miR-6881-5p
- hsa-miR-582-5p
- hsa-miR-107
- hsa-miR-3201
- hsa-miR-224-5p
- hsa-miR-877-3p
- hsa-miR-454-3p
- hsa-miR-519a-3p
- hsa-miR-15a-5p
- hsa-miR-6732-5p
- hsa-miR-429
- hsa-miR-125b-1-3p
- hsa-miR-145-5p
- hsa-miR-17-5p
- hsa-miR-663a
- hsa-miR-6836-5p
- hsa-miR-199a-5p
- hsa-miR-424-5p
- hsa-miR-218-5p
- hsa-miR-1-3p
- hsa-miR-149-5p
- hsa-miR-221-3p
- hsa-miR-210-3p
- hsa-miR-181d-5p
- hsa-miR-29b-3p
- hsa-miR-33a-5p
- hsa-miR-1184
- hsa-miR-34a-5p
- hsa-miR-301a-3p
- hsa-miR-6838-5p
- hsa-miR-519b-3p
- hsa-miR-223-3p
- hsa-miR-6132
- hsa-miR-324-3p
- hsa-miR-6792-5p
- hsa-miR-193b-3p
- hsa-miR-378a-3p
- hsa-miR-212-3p
- hsa-miR-203a-3p
- hsa-miR-152-3p
- hsa-miR-27a-3p
- hsa-miR-892b
- hsa-miR-139-5p
- hsa-miR-140-5p
- hsa-miR-200c-3p
- hsa-miR-30e-5p
- hsa-miR-103a-3p
- hsa-miR-23b-3p
- hsa-miR-186-5p
- hsa-miR-3666
- hsa-miR-1908-5p
- hsa-miR-206
- hsa-miR-423-3p
- hsa-miR-519c-3p
- hsa-miR-451a
- hsa-miR-214-3p
- hsa-miR-301b-3p
- hsa-miR-497-5p
- hsa-miR-421
- hsa-miR-15b-5p
- hsa-miR-615-3p
- hsa-miR-196a-5p
- hsa-miR-652-3p
- hsa-miR-181a-5p
- hsa-miR-744-5p
- hsa-miR-92a-2-5p
- hsa-miR-503-5p
- hsa-miR-133b
- hsa-miR-19b-3p
- hsa-miR-215-5p
- hsa-miR-20a-5p
- hsa-miR-100-5p
- hsa-miR-494-3p
- hsa-miR-18a-5p
- hsa-miR-23a-3p
- hsa-miR-9-5p
- hsa-miR-4295
- hsa-miR-99a-5p
- hsa-miR-30b-5p
- hsa-let-7c-5p
- hsa-miR-106b-5p
- hsa-miR-21-5p
